GO term: intracellular oxygen homeostasis
Species: Bos taurus
Database: Gene Ontology annotations
Description: A homeostatic process involved in the maintenance of a steady state level of oxygen within a cell.
Identifier: GO:0032364
Synonyms: cellular oxygen homeostasis
Parent terms: is a intracellular chemical homeostasis
Aspect: biological process
Evidence codes: IBA biological aspect of ancestor; IEA electronic annotation

Genes annotated directly (4):
- CIAO3 (cytosolic iron-sulfur assembly component 3): involved in, IEA
- EGLN1 (egl-9 family hypoxia inducible factor 1): involved in, IEA
- HIF1A (hypoxia inducible factor 1 subunit alpha): involved in, IEA; IBA
- HIF3A (hypoxia inducible factor 3 subunit alpha): involved in, IBA
